GBP4
Homo sapiens, miEAA, miRTarBase mature

microRNAs (32):
hsa-miR-122-3p, hsa-miR-1234-3p, hsa-miR-1236-3p, hsa-miR-1307-3p, hsa-miR-1976, hsa-miR-3143, hsa-miR-335-5p, hsa-miR-340-3p, hsa-miR-378a-5p, hsa-miR-4279, hsa-miR-4633-3p, hsa-miR-4638-5p, hsa-miR-4722-3p, hsa-miR-4752, hsa-miR-543, hsa-miR-558, hsa-miR-640, hsa-miR-6500-5p, hsa-miR-6515-3p, hsa-miR-6727-3p, hsa-miR-6747-3p, hsa-miR-6758-3p, hsa-miR-6778-3p, hsa-miR-6790-3p, hsa-miR-6821-3p,
hsa-miR-6827-3p, hsa-miR-6833-5p, hsa-miR-6874-5p, hsa-miR-7107-5p, hsa-miR-7847-3p, hsa-miR-92a-3p, hsa-miR-942-5p
